Gene list: trpc5
Species: Homo sapiens
Database: Harmonizome dataset GeneRIF Biological Term Annotations
Description: transient receptor potential cation channel, subfamily C, member 5. This gene belongs to the transient receptor family. It encodes one of the seven mammalian TRPC (transient receptor potential channel) proteins. The encoded protein is a multi-pass membrane protein and is thought to form a receptor-activated non-selective calcium permeant cation channel. The protein is active alone or as a heteromultimeric assembly with TRPC1, TRPC3, and TRPC4. It also interacts with multiple proteins including calmodulin, CABP1, enkurin, Na(+)-H+ exchange regulatory factor (NHERF ), interferon-induced GTP-binding protein (MX1), ring finger protein 24 (RNF24), and SEC14 domain and spectrin repeat-containing protein 1 (SESTD1). [provided by RefSeq, May 2010] (NCBI Entrez Gene Database, 7224)
Set type: biological term
Association: gene-biological term associations from literature-supported statements describing functions of genes
Measurement: association by literature curation

Genes (10):
MYLK, SESTD1, TRPC5, TRPC4, TRPC6, EDNRA, TRPC1, ABCB1, NFATC3, CTNNBIP1
